Gene set: MP_ABNORMAL_MITOCHONDRIAL_ATP_SYNTHESIS_COUPLED_ELECTRON_TRANSPORT
Species: Mus musculus
Database: MSigDB 2026.2.Mm, Mammalian Phenotype Ontology
Description: anomaly in the transfer of electrons through a series of electron donors and acceptors, generating energy that is ultimately used for synthesis of ATP, as it occurs in the mitochondrial inner membrane and mediated by multisubunit enzyme complexes known as complex I-IV
Exact source: MP:0010956

Members (63):
Afg3l2, Atpaf1, C1ql2, Camkmt, Cdk5rap1, Chchd4, Cisd1, Cmpk2, Coa3, Coq9, Cox14, Cox17, Dguok, Dnajc15, Dnm1l, Fmc1, Gamt, Gfm1, Hacd2, Hoxa11os, Hspd1, Ide, Immt, Kcna1, Lclat1,
Lmna, Mff, Mrpl22, Mrpl3, Mrpl44, Mrps12, Mrps18c, Mrps22, Mrps34, Mrps5, mt-Co1, mt-Nd6, Mterf2, Mtfr1, Mtg1, Ndufaf2, Ndufs4, Noa1, Pdss2, Pink1, Polg, Pon3, Prdx5, Prss55, Ptcd2,
Sco2, Slc16a13, Slc25a48, Tfam, Tgm2, Thra, Tk2, Tmprss12, Tppp2, Tspo, Ucp3, Wdr45, Zfp106
